Organism: Homo sapiens
Source: ChEA3 tissue library, circulatory
Content: genes co-expressed with the factor in samples of this tissue

Co-expressed genes (300):
BBS4, SUPT20HL1, TICAM2, PTGER2, GAREM2, TRBV12-4, GLT8D2, RPL13AP, CTD-2515C13.1, ARV1, DIRC3, B4GALT4, SUSD3, EIF4A1P12, CYGB, SOX9, SH2D4A, TIMP1, AC098614.2, RNLS, RP11-480N24.4, RP11-141C7.5, CFHR4, MYBPC2, CTD-2666L21.3,
GPR55, FTH1P22, DPPA5P1, BARX1, RPL37P10, CYCSP44, VASN, BNIP3P1, RP11-699A7.1, GOLGA8F, PEX2, RPS26P43, IFITM8P, GOLGA8G, FAM133CP, SYTL3, RDH14, RNF43, WASHC3, RP11-622A1.1, XTBD1P2, SH3GL3, FOXE1, RP11-240E2.2, C19orf38,
RP11-158I9.1, TEKT3, MTCO3P8, HMGN2P9, RP11-178C3.1, RPL39P33, KIRREL3, AC004920.2, MIOX, C22orf46P, FADS2B, RP11-63A23.2, RP11-331H13.1, EIF4E2P2, TOR1B, MRPL40P1, LAIR2, TMPRSS11CP, RP11-589N15.1, RP11-790I12.6, CCL8, MTCO2P33, TMPOP1, TRAJ4, RP11-630D6.1,
HMGB3P18, LIAT1, SETP7, MYH13, GARIN4, TGDS, PTP4A1P5, RP11-618I10.3, RP11-829H16.1, OR2T11, EFCAB14P1, SULT6B1, CYCSP1, RPL17P11, CTD-2200P10.3, CTC-398G3.1, RP11-704M14.2, RP11-164O23.5, H2BC2P, RPSAP73, RPL21P24, RP11-68I18.2, FCGR1CP, NDUFB9P1, RPS15AP18,
GFI1, AC007325.1, TRAV5, CTD-2647E9.1, SMIM11P1, ISLR, OR10AA1P, WNT10B, DISP1, CYB5AP4, NDUFS5P3, RP11-791G16.5, TPSD1, RP3-477M7.5, RP11-457M11.6, ZNF735, AC074338.4, RPL23AP16, GS1-115M3.4, CTD-2057J6.2, TMEM128, RP11-126D17.1, GPATCH11P1, OTUD3, UBE2V1P3,
AGGF1P6, ZAR1L, PCOLCE, RP11-834C11.12, FRMD8P1, RPL31P9, RPL37P1, TMPRSS11A, RPS29P12, CTC-470C15.1, RP11-190C22.1, ADGRE5, BAAT, C1DP4, CTD-2509G16.1, SUGT1P2, HIGD1AP3, TMEM254, HIGD1AP14, CTD-2309H9.4, KAT14, MMP23B, TMEM114, EMX1, OR4F13P,
AC009362.2, HIGD1AP12, CYCSP43, HMGN2P24, RPL31P7, CTD-2299I21.1, RP6-22P16.1, FAT2, MRPS18CP4, RP11-156G14.6, NRN1L, RP11-1217F2.1, RPL39P28, KLF2P1, TPBG, MACROH2A2, SCPEP1, TRBJ2-1, SSX5, FAM149A, GLYATL2, RP11-62H7.3, IL36R, RP11-366M4.17, CYCSP30,
CTD-2006C1.13, RPL12P43, RPL37P2, ITIH4, EIF3KP3, CYP21A2, RPS20P1, SNRPEP5, RP11-561N12.2, SOCS1, AC007389.2, RP11-14K2.1, HMGN2P34, RP11-158D2.1, RPL31P35, RP11-268I9.4, SMIM35, NPIPP1, RP4-799P18.5, RPL31P12, RP11-102M11.1, CRLF2, AGGF1P9, RP11-96L14.7, RPS19P1,
NDUFB4P12, C1DP2, RP11-402P6.6, C9, RP5-1174J21.1, C1GALT1P1, RPL35P6, RP11-15P13.1, RP11-420K14.1, CTD-2353N24.1, RP13-444K19.1, GPR19, EIF1P1, TRAJ32, AL132640.1, CLPS, PTER, RP11-404P21.8, FAM238A, CALB2, RP11-973N13.5, RP11-410C4.1, CIRSR, RABGEF1, ZNF17,
RP11-388B24.4, FAM177A1, KLF3P1, TMSB4XP2, RP11-446P9.1, RPS19P3, AC092651.1, FCF1P7, RPL18AP15, RGS10, RP11-443I9.1, AC005229.5, HMGB1P19, CST5, MR1, RP1-273G13.2, RP5-882O7.1, TCHH, CICP12, RPS15AP1, NEURL1, RP11-195F19.5, ANKRD13A, MED31, FOXH1,
ECM1, SDR42E2, RP1-281H8.3, NCF1B, CPA3, AOC1, CNBD2, RP13-198D9.4, CLMP, SBDSP1, ADRA2A, HCG4P11, POLR3GP1, RPL23AP38, AC025750.5, ZNF569, CD44, GZMA, ZNF582, RPL21P122, RP11-10F11.4, SKAP1, LGALS7B, RPS27P20, H3P36,
ZNF679, SLC18A2, RP11-216N21.2, AC093142.2, RP11-174N3.4, CD248, ILDR1, CYCSP28, ZNF174, BP-2168N6.3, RP11-640N20.9, AF241726.2, RP5-1118D24.2, AC107982.4, AC241377.1, KCNA1, C1DP3, RPL23AP19, PCDHB15, RP11-108K3.5, RPL30P11, RP11-810O3.2, AC099535.4, RP4-781L3.1, CRABP2

Transcription factor: SALL1 (spalt like transcription factor 1)
